# Pleomorphic xanthoastrocytoma

Organism: Homo sapiens
Source: Enrichr library Rare Diseases AutoRIF Gene Lists
Set type: genes associated with a disease
Resource: https://amp.pharm.mssm.edu/geneshot/

Genes (87):
- C6 (complement C6)
- PVR (PVR cell adhesion molecule)
- OLIG2 (oligodendrocyte transcription factor 2)
- TRIM28 (tripartite motif containing 28)
- PCNA (proliferating cell nuclear antigen)
- MYB (MYB proto-oncogene, transcription factor)
- HP (haptoglobin)
- KRAS (KRas proto-oncogene, GTPase)
- BCOR (BCL6 corepressor)
- HOXA5 (homeobox A5)
- ASCL2 (achaete-scute family bHLH transcription factor 2)
- DAXX (death domain associated protein)
- FGFR1 (fibroblast growth factor receptor 1)
- TUBB3 (tubulin beta 3 class III)
- ATM (ATM serine/threonine kinase)
- PML (PML nuclear body scaffold)
- PDGFRA (platelet derived growth factor receptor alpha)
- NRF1 (nuclear respiratory factor 1)
- IDE (insulin degrading enzyme)
- SMARCA4 (SWI/SNF related BAF chromatin remodeling complex subunit ATPase 4)
- CDKN2C (cyclin dependent kinase inhibitor 2C)
- EPCAM (epithelial cell adhesion molecule)
- SRI (sorcin)
- MAP2K1 (mitogen-activated protein kinase kinase 1)
- MAP2 (microtubule associated protein 2)
- TERT (telomerase reverse transcriptase)
- RELA (RELA proto-oncogene, NF-kB subunit)
- PTPN11 (protein tyrosine phosphatase non-receptor type 11)
- ARID1A (AT-rich interaction domain 1A)
- C5 (complement C5)
- CD81 (CD81 molecule)
- NOTCH1 (notch receptor 1)
- BAD (BCL2 associated agonist of cell death)
- ASXL1 (ASXL transcriptional regulator 1)
- CIC (capicua transcriptional repressor)
- IDH1 (isocitrate dehydrogenase (NADP(+)) 1)
- TTF1 (transcription termination factor 1)
- MN1 (MN1 proto-oncogene, transcriptional regulator)
- AGA (aspartylglucosaminidase)
- BCL6 (BCL6 transcription repressor)
- TP53 (tumor protein p53)
- FUBP1 (far upstream element binding protein 1)
- ATRX (ATRX chromatin remodeler)
- NF1 (neurofibromin 1)
- MKI67 (marker of proliferation Ki-67)
- CD44 (CD44 molecule (IN blood group))
- CDK4 (cyclin dependent kinase 4)
- AIDA (axin interactor, dorsalization associated)
- EGFR (epidermal growth factor receptor)
- KIAA1549 (KIAA1549)
- CD34 (CD34 molecule)
- TSC1 (TSC complex subunit 1)
- MIF (macrophage migration inhibitory factor)
- NSF (N-ethylmaleimide sensitive factor, vesicle fusing ATPase)
- H3C2 (H3 clustered histone 2)
- TES (testin LIM domain protein)
- GFAP (glial fibrillary acidic protein)
- SMARCB1 (SWI/SNF related BAF chromatin remodeling complex subunit B1)
- CA9 (carbonic anhydrase 9)
- CDKN2B (cyclin dependent kinase inhibitor 2B)
- HCK (HCK proto-oncogene, Src family tyrosine kinase)
- MAK (male germ cell associated kinase)
- BIRC5 (baculoviral IAP repeat containing 5)
- MDM2 (MDM2 proto-oncogene)
- MAL (mal, T cell differentiation protein (MAL blood group))
- BRAF (B-Raf proto-oncogene, serine/threonine kinase)
- GCG (glucagon)
- S100A1 (S100 calcium binding protein A1)
- CDKN2A (cyclin dependent kinase inhibitor 2A)
- NMS (neuromedin S)
- BCORL1 (BCL6 corepressor like 1)
- POLD1 (DNA polymerase delta 1, catalytic subunit)
- NRAS (NRAS proto-oncogene, GTPase)
- SARAF (store-operated calcium entry associated regulatory factor)
- RAF1 (Raf-1 proto-oncogene, serine/threonine kinase)
- H3-3A (H3.3 histone A)
- POLE (DNA polymerase epsilon, catalytic subunit)
- PTEN (phosphatase and tensin homolog)
- SRM (spermidine synthase)
- CRP (C-reactive protein)
- NECTIN1 (nectin cell adhesion molecule 1)
- MIB1 (MIB E3 ubiquitin protein ligase 1)
- ATG7 (autophagy related 7)
- IDH2 (isocitrate dehydrogenase (NADP(+)) 2)
- MGMT (O-6-methylguanine-DNA methyltransferase)
- TMEM106B (transmembrane protein 106B)
- CD68 (CD68 molecule)
